PSG3 (Homo sapiens): relations recorded in curated interaction databases

PSG3 interacts with ANKRD46 (IntAct/BioGRID) [PMID 26186194, 28514442, 33961781]; ATF7IP (IntAct/HPRD) [PMID 15231748]; BAG1 (BioGRID) [PMID 34428256]; FBLN1 (BioGRID) [PMID 26186194]; GAL3ST1 (BioGRID) [PMID 33961781]; H1-3 (BioGRID) [PMID 33961781]; INPP5A (BioGRID) [PMID 33961781]; LAMB1 (BioGRID) [PMID 33961781]; MAST3 (BioGRID) [PMID 33961781]; MEGF8 (BioGRID) [PMID 26186194, 33961781]; MGRN1 (BioGRID) [PMID 33961781]; NLGN3 (IntAct/BioGRID) [PMID 25464930]; NPW (BioGRID) [PMID 33961781]; PRKD2 (IntAct/BioGRID) [PMID 15231748]; PSG1 (IntAct/BioGRID) [PMID 26186194, 28514442, 33961781]; PSG4 (BioGRID) [PMID 33961781]; PSG9 (IntAct/BioGRID) [PMID 26186194, 28514442, 33961781]; SKIL (IntAct/BioGRID/HPRD) [PMID 15231748]; TENT5A (IntAct/BioGRID/HPRD) [PMID 15231748]; TMPRSS11A (IntAct/BioGRID) [PMID 26186194, 28514442, 33961781].